Organism: Homo sapiens
Source: Enrichr library Orphanet Augmented 2021
Set type: genes associated with a disease
Resource: http://www.orphadata.org/

Genes (102):
- KMT2C (lysine methyltransferase 2C)
- NAIP (NLR family apoptosis inhibitory protein)
- RNPC3 (RNA binding region (RNP1, RRM) containing 3)
- CDH23 (cadherin related 23)
- ANKRD12 (ankyrin repeat domain 12)
- BOD1L1 (biorientation of chromosomes in cell division 1 like 1)
- ZNF652 (zinc finger protein 652)
- HYCC2 (hyccin PI4KA lipid kinase complex subunit 2)
- ZNF224 (zinc finger protein 224)
- ZNF333 (zinc finger protein 333)
- CD84 (CD84 molecule)
- RICTOR (RPTOR independent companion of MTOR complex 2)
- NOPCHAP1 (NOP protein chaperone 1)
- VPS13C (vacuolar protein sorting 13 homolog C)
- SENP7 (SUMO specific peptidase 7)
- KLRD1 (killer cell lectin like receptor D1)
- VPS13B (vacuolar protein sorting 13 homolog B)
- IGSF6 (immunoglobulin superfamily member 6)
- PARP15 (poly(ADP-ribose) polymerase family member 15)
- N4BP2L2 (NEDD4 binding protein 2 like 2)
- TOGARAM2 (TOG array regulator of axonemal microtubules 2)
- MS4A6A (membrane spanning 4-domains A6A)
- KCNMB1 (potassium calcium-activated channel subfamily M regulatory beta subunit 1)
- AGO3 (argonaute RISC catalytic component 3)
- CLEC7A (C-type lectin domain containing 7A)
- DDHD1 (DDHD domain containing 1)
- CYB5R4 (cytochrome b5 reductase 4)
- ARID4B (AT-rich interaction domain 4B)
- ADAM32 (ADAM metallopeptidase domain 32)
- KIAA1328 (KIAA1328)
- RPAP2 (RNA polymerase II associated protein 2)
- APOL4 (apolipoprotein L4)
- USP8 (ubiquitin specific peptidase 8)
- ZNF506 (zinc finger protein 506)
- ASB3 (ankyrin repeat and SOCS box containing 3)
- XAF1 (XIAP associated factor 1)
- SIGLEC10 (sialic acid binding Ig like lectin 10)
- ZBTB37 (zinc finger and BTB domain containing 37)
- USF3 (upstream transcription factor family member 3)
- C5AR2 (complement C5a receptor 2)
- CCDC125 (coiled-coil domain containing 125)
- ZNF26 (zinc finger protein 26)
- ARID4A (AT-rich interaction domain 4A)
- SECISBP2 (SECIS binding protein 2)
- CR1 (complement C3b/C4b receptor 1 (Knops blood group))
- ZNF383 (zinc finger protein 383)
- UBR2 (ubiquitin protein ligase E3 component n-recognin 2)
- BAZ2B (bromodomain adjacent to zinc finger domain 2B)
- CHD2 (chromodomain helicase DNA binding protein 2)
- ANKRD44 (ankyrin repeat domain 44)
- CLK4 (CDC like kinase 4)
- ITGAX (integrin subunit alpha X)
- MBD5 (methyl-CpG binding domain protein 5)
- INO80D (INO80 complex subunit D)
- ITSN2 (intersectin 2)
- CREBRF (CREB3 regulatory factor)
- FBXL20 (F-box and leucine rich repeat protein 20)
- SPG11 (SPG11 vesicle trafficking associated, spatacsin)
- ATP9B (ATPase phospholipid transporting 9B)
- CLN5 (CLN5 lysosomal BMP synthase)
- FGD2 (FYVE, RhoGEF and PH domain containing 2)
- KPNA5 (karyopherin subunit alpha 5)
- CCDC30 (coiled-coil domain containing 30)
- MDM4 (MDM4 regulator of p53)
- PCF11 (PCF11 cleavage and polyadenylation factor subunit)
- BRD10 (bromodomain containing 10)
- SLC24A4 (solute carrier family 24 member 4)
- ATAD2B (ATPase family AAA domain containing 2B)
- ARHGAP15 (Rho GTPase activating protein 15)
- USP15 (ubiquitin specific peptidase 15)
- REL (REL proto-oncogene, NF-kB subunit)
- EYS (EGF-like photoreceptor maintenance factor)
- SLFN12L (schlafen family member 12 like)
- HERC1 (HECT and RLD domain containing E3 ubiquitin protein ligase family member 1)
- XRN1 (5'-3' exoribonuclease 1)
- GABPB2 (GA binding protein transcription factor subunit beta 2)
- MEFV (MEFV innate immunity regulator, pyrin)
- AKAP13 (A-kinase anchoring protein 13)
- RC3H1 (ring finger and CCCH-type domains 1)
- CFLAR (CASP8 and FADD like apoptosis regulator)
- ZC3H6 (zinc finger CCCH-type containing 6)
- ZNF493 (zinc finger protein 493)
- RABGAP1L (RAB GTPase activating protein 1 like)
- TET2 (tet methylcytosine dioxygenase 2)
- KMT2E (lysine methyltransferase 2E (inactive))
- TNRC6B (trinucleotide repeat containing adaptor 6B)
- FAM228B (family with sequence similarity 228 member B)
- PHC3 (polyhomeotic homolog 3)
- CA5B (carbonic anhydrase 5B)
- HNRNPA1P54 (heterogeneous nuclear ribonucleoprotein A1 pseudogene 54)
- RPS6KA5 (ribosomal protein S6 kinase A5)
- WDPCP (WD repeat containing planar cell polarity effector)
- CYSLTR1 (cysteinyl leukotriene receptor 1)
- DOCK8 (dedicator of cytokinesis 8)
- CCDC144A (coiled-coil domain containing 144A)
- BCLAF3 (BCLAF1 and THRAP3 family member 3)
- SCIMP (SLP adaptor and CSK interacting membrane protein)
- ELF2 (E74 like ETS transcription factor 2)
- RASGEF1B (RasGEF domain family member 1B)
- EPC1 (enhancer of polycomb 1)
- ADAMTSL3 (ADAMTS like 3)
- HELB (DNA helicase B)

Gene set: Cushing disease ORPHA:96253
